Gene set: RPL4
Species: Homo sapiens
Database: Enrichr library BioPlex 2017
Set type: proteins that physically interact with the named protein or belong to its complex
Resource: http://bioplex.hms.harvard.edu/

Genes (21):
- CNBP (CCHC-type zinc finger nucleic acid binding protein)
- GPATCH4 (G-patch domain containing 4 (gene/pseudogene))
- MACROH2A2 (macroH2A.2 histone)
- MAGEB10 (MAGE family member B10)
- MAK16 (MAK16 homolog)
- NOP53 (NOP53 ribosome biogenesis factor)
- NPM1 (nucleophosmin 1)
- PRDM5 (PR/SET domain 5)
- PRR11 (proline rich 11)
- PUM3 (pumilio RNA binding family member 3)
- RPL14 (ribosomal protein L14)
- RPL18A (ribosomal protein L18a)
- RPL28 (ribosomal protein L28)
- RPL30 (ribosomal protein L30)
- RPL37A (ribosomal protein L37a)
- RPL8 (ribosomal protein L8)
- RPS14 (ribosomal protein S14)
- RRP8 (ribosomal RNA processing 8)
- RRS1 (regulator of ribosome synthesis 1)
- SART3 (spliceosome associated factor 3, U4/U6 recycling protein)
- ZNF512 (zinc finger protein 512)
